Gene set: SPCS3
Species: Homo sapiens
Database: Harmonizome dataset Pathway Commons Protein-Protein Interactions
Description: signal peptidase complex subunit 3 homolog (S. cerevisiae).  (NCBI Entrez Gene Database, 60559)
Link: http://www.ncbi.nlm.nih.gov/gene/60559
Set type: interacting protein
Association: protein-protein associations from low-throughput or high-throughput protein-protein interaction data
Measurement: association by data aggregation

Genes (131):
- ATL3 (atlastin GTPase 3)
- AVP (arginine vasopressin)
- BCAP31 (B cell receptor associated protein 31)
- DDOST (dolichyl-diphosphooligosaccharide--protein glycosyltransferase non-catalytic subunit)
- EMC1 (ER membrane protein complex subunit 1)
- ENDOD1 (endonuclease domain containing 1)
- ERLEC1 (endoplasmic reticulum lectin 1)
- FAU (FAU ubiquitin like and ribosomal protein S30 fusion)
- FBXO6 (F-box protein 6)
- FLOT1 (flotillin 1)
- GCG (glucagon)
- GHRL (ghrelin and obestatin prepropeptide)
- GIP (gastric inhibitory polypeptide)
- GLG1 (golgi glycoprotein 1)
- HACD3 (3-hydroxyacyl-CoA dehydratase 3)
- HNF4A (hepatocyte nuclear factor 4 alpha)
- LMAN1 (lectin, mannose binding 1)
- NGLY1 (N-glycanase 1)
- OXT (oxytocin/neurophysin I prepropeptide)
- PGRMC1 (progesterone receptor membrane component 1)
- PHB1 (prohibitin 1)
- PHB2 (prohibitin 2)
- PIP4K2A (phosphatidylinositol-5-phosphate 4-kinase type 2 alpha)
- PRKCSH (PRKCSH beta subunit of glucosidase II)
- RABGAP1 (RAB GTPase activating protein 1)
- RER1 (retention in endoplasmic reticulum sorting receptor 1)
- RHOC (ras homolog family member C)
- RPL10 (ribosomal protein L10)
- RPL10A (ribosomal protein L10a)
- RPL11 (ribosomal protein L11)
- RPL12 (ribosomal protein L12)
- RPL13 (ribosomal protein L13)
- RPL13A (ribosomal protein L13a)
- RPL14 (ribosomal protein L14)
- RPL15 (ribosomal protein L15)
- RPL17 (ribosomal protein L17)
- RPL18 (ribosomal protein L18)
- RPL18A (ribosomal protein L18a)
- RPL19 (ribosomal protein L19)
- RPL21 (ribosomal protein L21)
- RPL22 (ribosomal protein L22)
- RPL23 (ribosomal protein L23)
- RPL23A (ribosomal protein L23a)
- RPL24 (ribosomal protein L24)
- RPL26 (ribosomal protein L26)
- RPL26L1 (ribosomal protein L26 like 1)
- RPL27 (ribosomal protein L27)
- RPL27A (ribosomal protein L27a)
- RPL28 (ribosomal protein L28)
- RPL29 (ribosomal protein L29)
- RPL3 (ribosomal protein L3)
- RPL30 (ribosomal protein L30)
- RPL31 (ribosomal protein L31)
- RPL32 (ribosomal protein L32)
- RPL34 (ribosomal protein L34)
- RPL35 (ribosomal protein L35)
- RPL35A (ribosomal protein L35a)
- RPL36 (ribosomal protein L36)
- RPL36A (ribosomal protein L36a)
- RPL37 (ribosomal protein L37)
- RPL37A (ribosomal protein L37a)
- RPL38 (ribosomal protein L38)
- RPL39 (ribosomal protein L39)
- RPL3L (ribosomal protein L3 like)
- RPL4 (ribosomal protein L4)
- RPL41 (ribosomal protein L41)
- RPL5 (ribosomal protein L5)
- RPL6 (ribosomal protein L6)
- RPL7 (ribosomal protein L7)
- RPL7A (ribosomal protein L7a)
- RPL8 (ribosomal protein L8)
- RPLP0 (ribosomal protein lateral stalk subunit P0)
- RPLP1 (ribosomal protein lateral stalk subunit P1)
- RPLP2 (ribosomal protein lateral stalk subunit P2)
- RPN1 (ribophorin I)
- RPN2 (ribophorin II)
- RPS10 (ribosomal protein S10)
- RPS11 (ribosomal protein S11)
- RPS12 (ribosomal protein S12)
- RPS13 (ribosomal protein S13)
- RPS14 (ribosomal protein S14)
- RPS15 (ribosomal protein S15)
- RPS15A (ribosomal protein S15a)
- RPS16 (ribosomal protein S16)
- RPS17 (ribosomal protein S17)
- RPS18 (ribosomal protein S18)
- RPS19 (ribosomal protein S19)
- RPS2 (ribosomal protein S2)
- RPS20 (ribosomal protein S20)
- RPS21 (ribosomal protein S21)
- RPS23 (ribosomal protein S23)
- RPS24 (ribosomal protein S24)
- RPS25 (ribosomal protein S25)
- RPS26 (ribosomal protein S26)
- RPS27 (ribosomal protein S27)
- RPS27A (ribosomal protein S27a)
- RPS28 (ribosomal protein S28)
- RPS29 (ribosomal protein S29)
- RPS3 (ribosomal protein S3)
- RPS3A (ribosomal protein S3A)
- RPS4X (ribosomal protein S4 X-linked)
- RPS4Y1 (ribosomal protein S4 Y-linked 1)
- RPS5 (ribosomal protein S5)
- RPS6 (ribosomal protein S6)
- RPS7 (ribosomal protein S7)
- RPS8 (ribosomal protein S8)
- RPS9 (ribosomal protein S9)
- RPSA (ribosomal protein SA)
- SEC61A1 (SEC61 translocon subunit alpha 1)
- SEC61A2 (SEC61 translocon subunit alpha 2)
- SEC61B (SEC61 translocon subunit beta)
- SEC61G (SEC61 translocon subunit gamma)
- SEC62 (SEC62 preprotein translocation factor)
- SEL1L (SEL1L adaptor subunit of SYVN1 ubiquitin ligase)
- SPAG5 (sperm associated antigen 5)
- SPCS2 (signal peptidase complex subunit 2)
- SSR1 (signal sequence receptor subunit 1)
- SSR2 (signal sequence receptor subunit 2)
- SSR3 (signal sequence receptor subunit 3)
- SSR4 (signal sequence receptor subunit 4)
- SURF4 (surfeit 4)
- TIMM13 (translocase of inner mitochondrial membrane 13)
- TIMM8A (translocase of inner mitochondrial membrane 8A)
- TIMM8B (translocase of inner mitochondrial membrane 8 homolog B)
- TMEM38B (transmembrane protein 38B)
- TRAM1 (translocation associated membrane protein 1)
- UBA52 (ubiquitin A-52 residue ribosomal protein fusion product 1)
- UBC (ubiquitin C)
- UGGT1 (UDP-glucose glycoprotein glucosyltransferase 1)
- VAPA (VAMP associated protein A)
- VTI1A (vesicle transport through interaction with t-SNAREs 1A)
